Organism: Xenopus laevis
Source: Gene Ontology annotations
Aspect: biological process
Evidence codes: IEA electronic annotation; ISS sequence or structural similarity

Genes annotated directly (4):
- agtpbp1.L (ATP/GTP binding carboxypeptidase 1 L homeolog): acts upstream of or within, ISS
- mief2.S (mitochondrial elongation factor 2 S homeolog): acts upstream of or within, IEA; ISS
- tmem11.L (transmembrane protein 11 L homeolog): acts upstream of or within, IEA; ISS
- tmem11.S (transmembrane protein 11 S homeolog): acts upstream of or within, IEA; ISS

Genes annotated directly: acts upstream of or within, IEA (23):
- cep89.L (centrosomal protein 89 L homeolog)
- chchd10.L (coiled-coil-helix-coiled-coil-helix domain containing 10 L homeolog)
- cluh.L (clustered mitochondria (cluA/CLU1) homolog L homeolog)
- cluh.S (clustered mitochondria (cluA/CLU1) homolog S homeolog)
- fis1.L (fission, mitochondrial 1 L homeolog)
- htra2.S (htra serine peptidase 2 S homeolog)
- lig3.L (ligase III, DNA, ATP-dependent L homeolog)
- mfn1.L (mitofusin 1 L homeolog)
- mfn1.S (mitofusin 1 S homeolog)
- mfn2.L (mitofusin 2 L homeolog)
- mfn2.S (mitofusin 2 S homeolog)
- mief1.S (mitochondrial elongation factor 1 S homeolog)
- mief2.L (mitochondrial elongation factor 2 L homeolog)
- msto1.L (misato 1, mitochondrial distribution and morphology regulator L homeolog)
- mtx1.S (metaxin 1 S homeolog)
- mtx3.L (metaxin 3 L homeolog)
- rhot1.L (ras homolog family member T1 L homeolog)
- rhot2.S (ras homolog family member T2 S homeolog)
- slc25a46.L (solute carrier family 25 member 46 L homeolog)
- slc25a46.S (solute carrier family 25 member 46 S homeolog)
- spg7.L (spastic paraplegia 7 (pure and complicated autosomal recessive) L homeolog)
- XB5913757.L (provisional ortholog of transmembrane protein 11 L homeolog)
- XB5913757.S (provisional ortholog of transmembrane protein 11 S homeolog)

Further genes annotated to more specific terms (56):
agk.S, apoo.L, apool.L, atg3.S, bax.L, bax.S, bcs1l.L, bid.S, chchd4.L, chchd4.S, chchd6.L, chchd6.S, cibar1.L, cibar1.S, coa3.L, cox20.L, dnajc11.L, ecsit.S, foxred1.L, lyrm2.S, lyrm7.L, mff.L, mff.S, miga1.L, miga2.L,
miga2.S, mtfr1.L, mtfr1.S, mtfr1l.L, mtfr2.L, mul1.L, ndufaf3.L, ndufaf4.L, ndufaf5.L, ndufaf7.S, nme3.L, nme3.S, nubpl.L, pet100.L, pld6.S, rab5if.L, rcc1l.L, samm50.L, samm50.S, spata18a.L, spata18a.S, spata18b.S, timm10.L, timm10.S, timm22.S,
timm9.L, timmdc1.L, uqcc1.S, uqcc3.L, uqcc3.S, uqcc6.L

GO term: mitochondrion organization
A process that is carried out at the cellular level which results in the assembly, arrangement of constituent parts, or disassembly of a mitochondrion; includes mitochondrial morphogenesis and distribution, and replication of the mitochondrial genome as well as synthesis of new mitochondrial components.
Identifier: GO:0007005
Synonyms: mitochondria organization; mitochondrial biogenesis; mitochondrial organization; mitochondrion biogenesis; mitochondrion organisation
Parent terms: is a organelle organization
Child terms with annotated genes: mitochondrial fission (10); mitochondrial membrane organization (17); mitochondrial fusion (11); apoptotic mitochondrial changes (4); mitochondrial respiratory chain complex assembly (21); mitochondrial protein catabolic process (3); mitochondrial respirasome assembly (1)
